Organism: Mus musculus
Source: PathWhiz, Enrichment Map gene sets
Note: members projected from human orthologs

Genes (40):
- Abcc8 (ATP-binding cassette, sub-family C member 8)
- Abcc9 (ATP-binding cassette, sub-family C member 9)
- Adrb1 (adrenergic receptor, beta 1)
- Atp1a1 (ATPase, Na+/K+ transporting, alpha 1 polypeptide)
- Atp1a2 (ATPase, Na+/K+ transporting, alpha 2 polypeptide)
- Atp1a3 (ATPase, Na+/K+ transporting, alpha 3 polypeptide)
- Atp1b1 (ATPase, Na+/K+ transporting, beta 1 polypeptide)
- Atp1b2 (ATPase, Na+/K+ transporting, beta 2 polypeptide)
- Atp1b3 (ATPase, Na+/K+ transporting, beta 3 polypeptide)
- Atp2a2 (ATPase, Ca++ transporting, cardiac muscle, slow twitch 2)
- Cacna1c (calcium channel, voltage-dependent, L type, alpha 1C subunit)
- Cacna1g (calcium channel, voltage-dependent, T type, alpha 1G subunit)
- Cacna1h (calcium channel, voltage-dependent, T type, alpha 1H subunit)
- Cacna2d2 (calcium channel, voltage-dependent, alpha 2/delta subunit 2)
- Cacnb1 (calcium channel, voltage-dependent, beta 1 subunit)
- Chrm2 (cholinergic receptor, muscarinic 2, cardiac)
- Dlg1 (discs large MAGUK scaffold protein 1)
- Hcn4 (hyperpolarization-activated, cyclic nucleotide-gated K+ 4)
- Kcna5 (potassium voltage-gated channel, shaker-related subfamily, member 5)
- Kcnd3 (potassium voltage-gated channel, Shal-related family, member 3)
- Kcne1 (potassium voltage-gated channel, Isk-related subfamily, member 1)
- Kcne2 (potassium voltage-gated channel, Isk-related subfamily, gene 2)
- Kcnh2 (potassium voltage-gated channel, subfamily H (eag-related), member 2)
- Kcnj11 (potassium inwardly rectifying channel, subfamily J, member 11)
- Kcnj2 (potassium inwardly-rectifying channel, subfamily J, member 2)
- Kcnj3 (potassium inwardly-rectifying channel, subfamily J, member 3)
- Kcnj4 (potassium inwardly-rectifying channel, subfamily J, member 4)
- Kcnj5 (potassium inwardly-rectifying channel, subfamily J, member 5)
- Kcnj8 (potassium inwardly-rectifying channel, subfamily J, member 8)
- Kcnk1 (potassium channel, subfamily K, member 1)
- Kcnq1 (potassium voltage-gated channel, subfamily Q, member 1)
- Prkaca (protein kinase, cAMP dependent, catalytic, alpha)
- Prkar1a (protein kinase, cAMP dependent regulatory, type I, alpha)
- Ryr2 (ryanodine receptor 2, cardiac)
- Scn5a (sodium channel, voltage-gated, type V, alpha)
- Slc8a1 (solute carrier family 8 (sodium/calcium exchanger), member 1)
- Snta1 (syntrophin, acidic 1)
- Sntb1 (syntrophin, basic 1)
- Sntb2 (syntrophin, basic 2)
- Tpm2 (tropomyosin 2, beta)

Pathway: Nimodipine Action Pathway
Identifier: PW000395
